UBXN8 (Homo sapiens): relations recorded in curated interaction databases

UBXN8 interacts with ADRB2 (BioGRID) [PMID 23798571]; AQP3 (BioGRID) [PMID 33961781]; AQP6 (IntAct/BioGRID) [PMID 32296183]; ATP2A1 (BioGRID) [PMID 34079125]; ATP2A3 (BioGRID) [PMID 33961781]; ATP2B2 (BioGRID) [PMID 26389662]; ATP4A (BioGRID) [PMID 26389662]; B3GAT1 (BioGRID) [PMID 34079125]; BCAP31 (BioGRID) [PMID 34079125]; C5AR2 (IntAct/BioGRID) [PMID 28514442, 33961781]; CKAP4 (BioGRID) [PMID 34079125]; CMTM8 (BioGRID) [PMID 33961781]; DERL1 (BioGRID) [PMID 34079125]; DHFR2 (BioGRID) [PMID 34079125]; DNAJC25 (BioGRID) [PMID 33957083]; EDEM1 (BioGRID) [PMID 32423001]; EGLN3 (BioGRID) [PMID 26972000]; ELAVL2 (BioGRID) [PMID 26389662]; EMD (BioGRID) [PMID 34079125]; FAS (BioGRID) [PMID 34917906]; GFAP (IntAct) [PMID 32814053]; GJA8 (IntAct/BioGRID) [PMID 32296183]; GJD3 (BioGRID) [PMID 34079125]; GPR12 (BioGRID) [PMID 33961781]; GPR182 (BioGRID) [PMID 33961781].
UBXN8 interacts with GPR45 (BioGRID) [PMID 33961781]; GTF2F2 (IntAct) [PMID 20195357]; HRAS (IntAct) [PMID 30194290]; HSD17B11 (BioGRID) [PMID 34079125]; HSD17B13 (IntAct/BioGRID) [PMID 32296183]; HSD3B7 (BioGRID) [PMID 34079125]; KRAS (IntAct/BioGRID) [PMID 30194290]; LAMP1 (BioGRID) [PMID 34079125]; LRRC59 (BioGRID) [PMID 34079125]; MAX (BIND) [PMID 12808131]; MEOX2 (BioGRID) [PMID 32296183]; MFSD4A (BioGRID) [PMID 33961781]; MOV10 (BioGRID) [PMID 22658674]; MSH2 (BioGRID) [PMID 26389662]; MTCH2 (BioGRID) [PMID 26389662]; MYC (BIND) [PMID 12808131]; NIPAL1 (BioGRID) [PMID 33961781]; NPLOC4 (IntAct/BioGRID) [PMID 18775313]; NRAS (IntAct/BioGRID) [PMID 30194290]; NXF1 (BioGRID) [PMID 22658674]; OTULINL (BioGRID) [PMID 31056421]; PGRMC2 (IntAct/BioGRID) [PMID 32296183]; PLD3 (BioGRID) [PMID 35007762]; PXMP2 (BioGRID) [PMID 34079125]; RAB7A (BioGRID) [PMID 34432599].
UBXN8 interacts with REEP5 (BioGRID) [PMID 34079125]; RHBDD2 (BioGRID) [PMID 26389662]; RPN1 (BioGRID) [PMID 34079125]; RPN2 (BioGRID) [PMID 34079125]; SEC61B (BioGRID) [PMID 32788342, 34079125]; SEC62 (BioGRID) [PMID 34079125]; SELENOS (IntAct/BioGRID) [PMID 22119785]; SLC15A1 (IntAct/BioGRID) [PMID 28514442, 33961781]; SLC18A1 (BioGRID) [PMID 33961781]; SLC18A2 (BioGRID) [PMID 33961781]; SLC1A1 (BioGRID) [PMID 33961781]; SLC24A3 (BioGRID) [PMID 33961781]; SLC25A4 (BioGRID) [PMID 26389662]; SLC38A1 (BioGRID) [PMID 26389662]; SLC7A1 (BioGRID) [PMID 26389662]; SLC7A14 (BioGRID) [PMID 33961781]; SPCS1 (BioGRID) [PMID 32296183]; SSR1 (BioGRID) [PMID 34079125]; ST7 (BioGRID) [PMID 29395067]; STIM1 (BioGRID) [PMID 34079125]; SUCLA2 (BioGRID) [PMID 26389662]; SURF4 (BioGRID) [PMID 26389662]; SYVN1 (BioGRID) [PMID 21949850]; TAF1 (BIND) [PMID 12808131]; TBC1D15 (IntAct/BioGRID) [PMID 26389662, 28514442, 33961781].
UBXN8 interacts with TBC1D17 (BioGRID) [PMID 26389662]; TMEM14B (IntAct/BioGRID) [PMID 32296183]; TMEM165 (BioGRID) [PMID 26389662]; TMT1A (BioGRID) [PMID 34079125]; UFD1 (IntAct/BioGRID) [PMID 18775313]; VCP (IntAct/BioGRID) [PMID 18775313, 21949850, 25078495, 26389662, 29997244, 35271311]; VCPIP1 (IntAct/BioGRID) [PMID 18775313]; VDAC3 (BioGRID) [PMID 26389662].